Organism: Dictyostelium discoideum
Source: Gene Ontology annotations
Aspect: molecular function
Evidence codes: IBA biological aspect of ancestor; IPI physical interaction

Genes annotated directly (3):
- pdeD (beta-lactamase domain-containing protein): enables, IBA
- pdeE (beta-lactamase domain-containing protein): enables, IBA
- pkaR: enables, IPI with pkaC PMID:26485773; IBA

GO term: protein kinase A catalytic subunit binding
Binding to one or both of the catalytic subunits of protein kinase A.
Identifier: GO:0034236
Synonyms: PKA catalytic subunit binding
Parent terms: is a protein kinase binding; is a protein kinase A binding
